Gene list: positive regulation of binding
Species: Homo sapiens
Database: Harmonizome dataset GO Biological Process Annotations 2025
Description: Any process that activates or increases the rate or extent of binding, the selective interaction of a molecule with one or more specific sites on another molecule. (Gene Ontology, GO_0051099)
Link: http://amigo.geneontology.org/amigo/term/GO:0051099
Set type: biological process
Association: gene-biological process associations from curated gene annotations
Measurement: association by literature curation

Genes (65):
- ADD1 (adducin 1)
- ADD2 (adducin 2)
- AKTIP (AKT interacting protein)
- B2M (beta-2-microglobulin)
- BAMBI (BMP and activin membrane bound inhibitor)
- BLK (BLK proto-oncogene, Src family tyrosine kinase)
- BMP4 (bone morphogenetic protein 4)
- CDT1 (chromatin licensing and DNA replication factor 1)
- CEBPG (CCAAT enhancer binding protein gamma)
- CLDN5 (claudin 5)
- CLIC2 (CLIC family member 2)
- CLN5 (CLN5 lysosomal BMP synthase)
- DACT1 (dishevelled binding antagonist of beta catenin 1)
- DDX11 (DEAD/H-box helicase 11)
- DPH3 (diphthamide biosynthesis 3)
- DTX3L (deltex E3 ubiquitin ligase 3L)
- EDF1 (endothelial differentiation related factor 1)
- EGF (epidermal growth factor)
- EPB41 (erythrocyte membrane protein band 4.1)
- FLOT1 (flotillin 1)
- FOXC1 (forkhead box C1)
- GMNN (geminin DNA replication inhibitor)
- GPSM1 (G protein signaling modulator 1)
- GSK3B (glycogen synthase kinase 3 beta)
- HFE (homeostatic iron regulator)
- HIPK2 (homeodomain interacting protein kinase 2)
- HMGB1 (high mobility group box 1)
- IDE (insulin degrading enzyme)
- IGF1 (insulin like growth factor 1)
- KDM4D (lysine demethylase 4D)
- LOC102724023 (glutamine amidotransferase class 1 domain containing 3B)
- LRRK2 (leucine rich repeat kinase 2)
- MARK3 (microtubule affinity regulating kinase 3)
- MED25 (mediator complex subunit 25)
- MMP9 (matrix metallopeptidase 9)
- NCBP1 (nuclear cap binding protein subunit 1)
- NGF (nerve growth factor)
- NMD3 (NMD3 ribosome export adaptor)
- NME1 (NME/NM23 nucleoside diphosphate kinase 1)
- NVL (nuclear VCP like)
- PARP9 (poly(ADP-ribose) polymerase family member 9)
- PLAUR (plasminogen activator, urokinase receptor)
- PYHIN1 (pyrin and HIN domain family member 1)
- RALB (RAS like proto-oncogene B)
- RAN (RAN, member RAS oncogene family)
- RAPGEF2 (Rap guanine nucleotide exchange factor 2)
- RARA (retinoic acid receptor alpha)
- RPL11 (ribosomal protein L11)
- SIRT2 (sirtuin 2)
- SKI (SKI proto-oncogene)
- SLTM (SAFB like transcription modulator)
- STING1 (stimulator of interferon response cGAMP interactor 1)
- STMN1 (stathmin 1)
- SUMO4 (small ubiquitin like modifier 4)
- TAF1 (TATA-box binding protein associated factor 1)
- TCF7L2 (transcription factor 7 like 2)
- TERT (telomerase reverse transcriptase)
- TIAM1 (TIAM Rac1 associated GEF 1)
- TRIB3 (tribbles pseudokinase 3)
- TRIM21 (tripartite motif containing 21)
- TXN2 (thioredoxin 2)
- USP33 (ubiquitin specific peptidase 33)
- USP9X (ubiquitin specific peptidase 9 X-linked)
- VTN (vitronectin)
- ZNF618 (zinc finger protein 618)
